Disease: AARS1-related leukoencephalopathy
Species: Homo sapiens
Database: GenCC gene-disease validity submissions
Identifier: MONDO:1010132

Genes (1):
- AARS1 (alanyl-tRNA synthetase 1): limited (autosomal dominant, ClinGen) PMID:31775912
